Organism: Homo sapiens
Source: Harmonizome dataset GO Biological Process Annotations 2023
Set type: biological process
Association: gene-biological process associations from curated gene annotations
Measurement: association by literature curation

Genes (12):
ABCA2 AQP8 CLCN2 DGKQ ERLIN1 ERLIN2 H6PD LPCAT3 MBTPS1 MBTPS2 SEC14L2 SH2D2A

Gene set: regulation of alcohol biosynthetic process
Any process that modulates the frequency, rate or extent of alcohol biosynthetic process. (Gene Ontology, GO_1902930)
Link: http://amigo.geneontology.org/amigo/term/GO_1902930
